PMC4172779-13048 2014 87 MOESM1 ESM.pdf-92-TRPM7 TRPM7
Homo sapiens, Enrichr library Rummagene kinases

Study: PMC4172779
Set type: gene sets mined from supplementary tables of open-access papers
Resource: https://rummagene.com/

Genes (41):
- TTC19 (tetratricopeptide repeat domain 19)
- CMTM6 (CKLF like MARVEL transmembrane domain containing 6)
- BEST2 (bestrophin 2)
- TMEM161A (transmembrane protein 161A)
- SLC66A1 (solute carrier family 66 member 1)
- SARS2 (seryl-tRNA synthetase 2, mitochondrial)
- ODR4 (odr-4 GPCR localization factor homolog)
- KANSL2 (KAT8 regulatory NSL complex subunit 2)
- FNBP1L (formin binding protein 1 like)
- ALKBH5 (alkB homolog 5, RNA demethylase)
- APTX (aprataxin)
- SIDT1 (SID1 transmembrane family member 1)
- TASOR2 (transcription activation suppressor family member 2)
- FOCAD (focadhesin)
- FAM120C (family with sequence similarity 120 member C)
- RASIP1 (Ras interacting protein 1)
- CWC25 (CWC25 spliceosome associated protein)
- ANKRD49 (ankyrin repeat domain 49)
- SNRK (SNF related kinase)
- CASZ1 (castor zinc finger 1)
- RNF43 (ring finger protein 43)
- WBP1L (WW domain binding protein 1 like)
- DEF8 (differentially expressed in FDCP 8 homolog)
- ELP6 (elongator acetyltransferase complex subunit 6)
- GDPD2 (glycerophosphodiester phosphodiesterase domain containing 2)
- DNAAF5 (dynein axonemal assembly factor 5)
- MS4A12 (membrane spanning 4-domains A12)
- ADPRS (ADP-ribosylserine hydrolase)
- YTHDF1 (YTH N6-methyladenosine RNA binding protein F1)
- DPP8 (dipeptidyl peptidase 8)
- BCOR (BCL6 corepressor)
- OCIAD1 (OCIA domain containing 1)
- CDKAL1 (CDKAL1 threonylcarbamoyladenosine tRNA methylthiotransferase)
- VPS13C (vacuolar protein sorting 13 homolog C)
- PAQR5 (progestin and adipoQ receptor family member 5)
- WDR55 (WD repeat domain 55)
- MRPL16 (mitochondrial ribosomal protein L16)
- TMEM260 (transmembrane protein 260)
- ESRP1 (epithelial splicing regulatory protein 1)
- NXPE4 (neurexophilin and PC-esterase domain family member 4)
- BIVM (basic, immunoglobulin-like variable motif containing)
